Organism: Bos taurus
Source: Gene Ontology annotations
Aspect: biological process
Evidence codes: IEA electronic annotation; ISS sequence or structural similarity

Genes annotated directly (3):
- GJA1 (gap junction protein alpha 1): involved in, ISS
- SIX3 (SIX homeobox 3): involved in, IEA
- TMEM79 (transmembrane protein 79): involved in, ISS; IEA

GO term: epithelial cell maturation
The developmental process, independent of morphogenetic (shape) change, that is required for an epithelial cell to attain its fully functional state. An epithelial cell is a cell usually found in a two-dimensional sheet with a free surface.
Identifier: GO:0002070
Parent terms: is a cell maturation; part of epithelial cell development
